Macacine alphaherpesvirus 1 serine/threonine protein kinase US3 (gene: US3)
Homo sapiens, Enrichr library Virus-Host PPI P-HIPSTer 2020

Set type: human proteins that interact, or are predicted to interact, with a virus or viral protein
Resource: http://phipster.org/

Genes (833):
ANKRD26P1, STK17B, TAOK1, CCND3, MMS19, DYRK2, MAPK8IP3, SH2D2A, FLT1, PDE4D, TRIO, EPHA4, FGFR2, HOXD4, ESPNL, EZR, LRRK2, MYO3B, TSSK3, DIPK1B, YWHAQ, STK24, MYC, PIK3R1, TERF1,
MAP3K5, DAPK1, MAPK10, NTRK1, ENAH, CPNE7, SCYL1, CDK6, ASB12, NFKBIL1, BMPR1A, POTEJ, MAST4, ARHGAP23, NFKBIE, PRKAR1B, DDR1, PHKG2, RSKR, DYRK1A, HIPK3, ESR1, DIAPH1, PSKH2, MARK1,
GUCY2C, DIPK1C, STK32A, NDUFA9, MAP3K11, STK3, ORC6, HSPA5, ATP1B1, ZAP70, PRKAB1, MALT1, STYK1, HNRNPM, RPS6KA6, ESPN, EVL, TNKS, SBK3, UBD, DIPK2A, IRAK1, PLK5, DAPK3, ASAP1,
MAP4K3, MACF1, ANKRD62, PRKCH, CDKL2, KIT, GSK3A, TTK, CAMTA2, SOWAHD, PRKAA2, CPSF7, RIOK3, CKS1B, STRADA, DYNLL1, TP53BP2, MAK, GRK6, STK38, RUNX1T1, FEM1A, ASB7, LILRB2, GRK5,
ANKRD65, COBL, TRIM28, HCK, RBMY1A1, MAPKAPK5, CCNE2, PRSS3, ACVR2A, CCNL2, VRK3, PLK2, CDK20, ANKRD2, ANKRD52, TNK2, RYK, SNRK, CCNI, ANKK1, ANKRD36, FEM1B, MAP3K15, LRRK1, ASB3,
FRMD4B, CIT, YWHAB, PTK2, PRKCG, AGAP7P, NEK10, SRPK1, PRKCD, ANKRD63, HUNK, CDKN2D, PEA15, ERN1, SUMO1, NFKB2, SHANK3, ITK, LMTK3, LY6G6F, TNNI1, ROCK2, ANKRD30A, MAPK7, CDKN2A,
TGFBR2, MELK, CDK19, ARHGAP20, ANKRD6, MYLK, IGF1R, HOMER2, ASB15, EPHA3, MAPK6, OXSR1, IRS2, NUAK1, MAPK3, ANKRD13B, MAP3K1, BCL3, PSMD4, DZANK1, PDGFRB, PASK, ANKRD30B, MAST1, CDK10,
ANKRD33B, CUL3, ASB5, ANKRD20A4P, ANKRD20A1, CSNK1G1, TIGD6, VRK1, VCP, USH1G, DIPK2B, PPFIA2, CCND2, TTBK1, SUMO2, Q5T2P9, MAP3K12, ASB11, SRC, EPHA5, KIR3DS1, HOMER1, CCNY, AXIN1, YWHAH,
ROCK1, EPHA10, TBK1, ANKRD61, ARHGEF4, RAX2, TESK1, ZMYND8, BRCA1, HSPA8, RAB24, TSSK6, BARD1, DAPK2, PFKFB1, CCNG2, EPHB6, ANKDD1B, RIPK1, HTATSF1, STKLD1, RBMY1E, BMPR1B, SIK1, VCAM1,
ANKRD49, HOXB1, CSNK1D, TGFBR1, ANKS3, COQ8A, EIF4A3, RIPK3, CDKN2C, UIMC1, CHGB, CTDP1, CUL5, IKBKE, RIPK4, CUL4A, STK32C, SGK2, PKMYT1, ULK1, TSSK4, ULK4, ANKRD20A5P, ERBB3, CCNQP1,
SGK1, CDK3, CCNK, TRIB3, ITGA4, NEK7, CAMK2G, CSNK1A1, FGFR1, ANKRD55, A8MYG8, FES, HOXA1, TLK1, MEF2A, NEK3, TNK1, PTK2B, TAOK3, EPHA6, MAPK13, BCCIP, MARK4, TXK, CSF1R,
PABPC1, CAMK2B, DIPK1A, HSF5, ANKRD34A, PXK, WNK3, TP53, NFKB1, SFN, MAP3K19, ADRB2, VSX1, RPS6KL1, CAMK4, COPB1, MAP4K4, CCNL1, PHLDA3, RAD23B, MAP4K5, RET, MAP3K10, AURKB, MAPK15,
PRKCQ, TTN, ANKRD36C, SRMS, PAK5, CCNB2, CDK11A, STK4, STK39, MAGEA4, B2M, PLK3, EPHA2, EPHB2, MYLK2, CALM1, MOS, PRKACG, RPS6KA1, ABTB1, SSH2, ANKRD34B, PKN1, DCLK2, PSMD1,
CCNB1, STK33, POTEB2, NFKBIZ, CCNQ, PRKCB, CD28, ELAVL1, OSTF1, PLK1, WASF1, ANKRD29, ASB18, PRKACA, ANKMY2, NPM1, CDK5R2, HOXA7, STK38L, CABLES2, ASB8, INVS, MSN, RPS6KC1, PFDN1,
RPS6KB1, MAPK4, EPHB1, STAT3, NOTCH4, MAP3K6, POTEA, ATXN3, PIM3, FYN, MKNK1, HIPK2, HIPK1, FASLG, RBL1, ULK3, ANKRD24, ANKRD50, ARRB2, ANK2, CTNNB1, GIN1, TARS1, HIPK4, CAMK2D,
ERBB4, SPRED3, DDX3X, MAPKAPK2, CDK5R1, POTEE, NRBP1, PHLPP1, OTX1, PAK3, MAP4K2, PNCK, CCNB3, HACE1, CAB39, ANKS1A, MAP3K8, CSNK2A1, RPS6KA2, ACVR2B, GRK1, BTK, MAP3K13, ULK2, MYLK4,
TRIB1, SIK2, ANKRD26, IKBKB, MAP2K7, CDK11B, MGMT, CTTNBP2, CCNJ, MAPK8, PKN2, JAK3, PAK4, GRK7, NTRK3, STK35, CCNYL3, MAPK12, GCHFR, MARK3, ERN2, MET, CCNJL, AGAP5, CCNYL1,
PAICS, PBK, CABLES1, CDK7, PRKX, CAMK1D, CDK13, GAB2, CCND1, HDAC1, IRS4, MASTL, SLK, PRKCE, MYH9, RB1, CELSR1, LIMK2, CDK5, NEK5, CAMKK1, PDPK2P, ANKEF1, BRSK2, TPCN1,
SHROOM1, YWHAZ, ACVR1C, FGFR4, CASP8, CSNK2A2, JAK1, CLK4, DIDO1, OBSCN, CDK16, ANKS1B, MAP2K6, EPHA8, ABTB2, TANC2, ANKHD1, CCNH, CDK12, PTK6, NEK1, ANKRD30BL, ANKRD36B, BRF2, MAPK11,
TLK2, DGKZ, LYN, MAPK14, CCNT2, ANKRD66, TBR1, ARHGAP32, TRIB2, PHKG1, DENND5A, RBM20, ZHX1, MAST3, LCK, PRKG1, RPS6KA4, CCNO, INSRR, ANKRD9, UBC, MAP2K1, ANKRD16, PSMD10, IBTK,
ASB2, PRKAA1, RPS6KA3, ACVR1, CDKL4, UBR2, GSK3B, CDK18, BAIAP2, PRKD3, AKT1, EIF2AK2, ANKRD44, TEC, GABPB1, GLIS3, MKNK2, MPHOSPH8, MAST2, SBK2, SNCA, KSR1, CD8A, TRPA1, PRKD2,
ANKRD28, LHX5, DDR2, MYLK3, PAAF1, TONSL, PDPK1, CSNK1A1L, USP39, OMG, EPS15, CDKL5, CSNK1G3, ADCK5, NFKBIB, WNK2, HSP90AB1, STK25, ANK3, PRKCI, TERB1, CUL1, PRKG2, RPS6KB2, MAP4K1,
NFATC4, TEX14, APOA5, SHF, TBCK, ANKAR, EML6, PPARGC1A, GIT2, CCNYL2, SBK1, TSSK2, PIM2, CDX1, CCNA1, BLK, RNASEL, ITPR3, HOXD1, CNTD1, PRKY, MAPK8IP1, MAPK9, LILRB1, MAP3K9,
IRAK4, ASB16, BMX, HOXB8, MAP2K3, GTF2B, RAF1, LTK, SIK3, NCK1, CDK2, NEK4, KIF3A, NTRK2, ABL1, CNPPD1, CHEK1, NOTCH2, PLEKHA7, RIPK2, YWHAG, CSNK2B, SQSTM1, PDGFRA, SRPK2,
NFKBIA, ASZ1, IRAK3, PAK6, MAP3K2, NRK, ANKRD20A2P, BAG3, MEF2C, AURKC, TAOK2, SGK3, BRF1, BUB1, CTR9, CCNT1, AKT2, BRAF, BRSK1, APP, MAP2K5, SH2B2, CCNA2, AAK1, ASB14,
CDK8, BUB1B, HNRNPA2B1, VARS1, HSP90AA1, WNK4, BCR, AURKA, HOXB6, IRS1, TSSK1B, INSR, PLS3, CDKL1, PRKAR2A, FER, HSPA4, NOTCH1, STK31, RPS6KA5, ADGRG2, NLK, ARHGEF11, CDKN2B, KIDINS220,
PRKAR2B, YES1, SCYL3, PKN3, CHUK, TIE1, CLK1, ASB4, WEE2, PLK4, RAPH1, NEK8, GIT1, CAMK1, NUDT12, PRKCA, LATS1, ANKRD19P, ABL2, A8MQB9, ROR1, GRB2, MAGI1, TDRD5, MAPKAPK3,
PFAS, TAP2, KDR, KCNAB1, DCLK1, CCNF, MAP2K2, FLT3, LIMK1, STK16, EPHA7, TANC1, ALK, FN1, MINK1, SIRT1, ASPG, GRK2, CCNC, CCNG1, MIB2, KALRN, STAT1, STK32B, CSNK1E,
CLK3, MAP3K14, TNIK, ANKRD31, MATK, FGFR3, SPEG, FANK1, TRPM1, GABPB2, HNRNPA1, MAP3K3, SH2D7, PKM, IRAK2, ACVR1B, EGFR, CSNK1G2, NEK9, STK11, MARK2, PRKACB, MAPK1, FKBP5, PTPRR,
ADCK1, PSKH1, NOTCH3, PLA2G6, JAK2, CDK1, CAPN1, MAP3K4, EPHB4, IL7R, CDK4, STRADB, DUSP10, NFKBID, MERTK, PIM1, MEIS3P2, CAMKV, GAK, ARHGEF38, PKDCC, AXL, HMX1, EP300, ERBB2,
SYK, PEAK3, ANKDD1A, CCNI2, ARAF, CSNK2A3, CHEK2, CCNP, MUSK, KANK3, FGR, NEK6, TEK, PRP4K, GLI1, STK36, MLKL, PRKCZ, CDK9, CASK, CDC42BPG, RPL27A, CDK14, LATS2, STK40,
PAK1, TRPV5, DYRK3, PCK1, NRBP2, ANKRD34C, AKT3, CCNE1, ANKRD20A3P, TESK2, ANKFY1, ANKRD20A8P, EHMT1, SCYL2, PPP1R27, EPN1, ANK1, DYRK1B, PAK2, ATM, DAAM1, TYK2, CILK1, ANKS4B, EHMT2,
STK26, NPR1, EML5, PRKAB2, NUAK2, MAP3K7, CAMK2A, SF3A1, NEK11, RBL2, RBM15, CAB39L, NEK2, GRK4, HOXA2, CELF6, CSK, PRKD1, HGS, ILK, PDIK1L, NANOGP8, MIXL1, ANKRD22, YWHAE,
PPP1R12A, MAFF, CAMKK2, FRMPD2, BMPR2, PTPN7, CUL4B, NIM1K
